leukotriene biosynthetic process (GO:0019370)
Homo sapiens, miEAA, GO Annotations indirect mature

microRNAs (105):
hsa-let-7a-5p, hsa-let-7b-5p, hsa-let-7c-5p, hsa-miR-106a-5p, hsa-miR-10a-5p, hsa-miR-1207-5p, hsa-miR-122-5p, hsa-miR-1224-3p, hsa-miR-1228-3p, hsa-miR-124-3p, hsa-miR-1245a, hsa-miR-125b-5p, hsa-miR-1260a, hsa-miR-1260b, hsa-miR-1267, hsa-miR-128-3p, hsa-miR-1304-3p, hsa-miR-143-5p, hsa-miR-146b-5p, hsa-miR-155-5p, hsa-miR-1827, hsa-miR-1909-3p, hsa-miR-192-3p, hsa-miR-19a-3p, hsa-miR-2114-5p,
hsa-miR-2115-3p, hsa-miR-24-3p, hsa-miR-2467-3p, hsa-miR-26b-5p, hsa-miR-30a-5p, hsa-miR-3125, hsa-miR-3135b, hsa-miR-3149, hsa-miR-3157-5p, hsa-miR-320e, hsa-miR-335-5p, hsa-miR-338-3p, hsa-miR-340-3p, hsa-miR-342-3p, hsa-miR-3622b-5p, hsa-miR-3664-5p, hsa-miR-367-5p, hsa-miR-378g, hsa-miR-3916, hsa-miR-3929, hsa-miR-4284, hsa-miR-4292, hsa-miR-4310, hsa-miR-4423-5p, hsa-miR-4437,
hsa-miR-4478, hsa-miR-449c-5p, hsa-miR-4639-3p, hsa-miR-4649-3p, hsa-miR-4674, hsa-miR-4691-3p, hsa-miR-4711-5p, hsa-miR-4735-5p, hsa-miR-4738-3p, hsa-miR-4755-3p, hsa-miR-4763-3p, hsa-miR-4775, hsa-miR-4794, hsa-miR-485-5p, hsa-miR-504-3p, hsa-miR-532-3p, hsa-miR-548av-3p, hsa-miR-5588-3p, hsa-miR-5690, hsa-miR-5693, hsa-miR-5698, hsa-miR-590-3p, hsa-miR-619-3p, hsa-miR-634, hsa-miR-6499-3p,
hsa-miR-6501-5p, hsa-miR-6513-3p, hsa-miR-664a-5p, hsa-miR-665, hsa-miR-6722-3p, hsa-miR-6746-5p, hsa-miR-6749-3p, hsa-miR-6771-5p, hsa-miR-6778-3p, hsa-miR-6783-5p, hsa-miR-6791-5p, hsa-miR-6794-3p, hsa-miR-6808-5p, hsa-miR-6819-3p, hsa-miR-6847-5p, hsa-miR-6859-5p, hsa-miR-6877-3p, hsa-miR-6884-5p, hsa-miR-6890-3p, hsa-miR-6893-5p, hsa-miR-7157-5p, hsa-miR-7160-5p, hsa-miR-744-3p, hsa-miR-7851-3p, hsa-miR-7977,
hsa-miR-8057, hsa-miR-8079, hsa-miR-922, hsa-miR-939-3p, hsa-miR-940
